# MP_INCREASED_COCHLEAR_HAIR_CELL_NUMBER

Organism: Mus musculus
Source: MSigDB 2026.2.Mm, Mammalian Phenotype Ontology

increased number of the sensory epithelial cells of the cochlea, which are normally in synaptic contact with the auditory nerve

Members (20):
- Cdkn1b (cyclin dependent kinase inhibitor 1B)
- Chd7 (chromodomain helicase DNA binding protein 7)
- Emx2 (empty spiracles homeobox 2)
- Eya1 (EYA transcriptional coactivator and phosphatase 1)
- Fgfr1 (fibroblast growth factor receptor 1)
- Fgfr3 (fibroblast growth factor receptor 3)
- Gsdme (gasdermin E)
- Hes1 (hes family bHLH transcription factor 1)
- Hes5 (hes family bHLH transcription factor 5)
- Jag1 (jagged 1)
- Jag2 (jagged 2)
- Lrrn1 (leucine rich repeat protein 1, neuronal)
- Map3k1 (mitogen-activated protein kinase kinase kinase 1)
- Nog (noggin)
- Notch1 (notch 1)
- Nr2f1 (nuclear receptor subfamily 2, group F, member 1)
- Ptk7 (PTK7 protein tyrosine kinase 7)
- Six1 (sine oculis-related homeobox 1)
- Spry2 (sprouty RTK signaling antagonist 2)
- Vangl2 (VANGL planar cell polarity 2)

Exact source: MP:0004407
